# adult-onset myofibrillar myopathy 2A

Organism: Danio rerio
Source: Alliance of Genome Resources disease annotations
Evidence codes: IEA electronic annotation

A myofibrillar myopathy that has material basis in heterozygous mutation in the alpha-B-crystallin gene on chromosome 11q23.

Associated genes (4):
- cryaa (crystallin, alpha A): implicated via orthology, IEA based on l(2)efl (Dme)
- cryaba (crystallin, alpha B, a): implicated via orthology, IEA based on CRYAB (Hsa), Cryab (Mmu), l(2)efl (Dme)
- cryabb (crystallin, alpha B, b): implicated via orthology, IEA based on CRYAB (Hsa), Cryab (Mmu), l(2)efl (Dme)
- hspb2 (heat shock protein family B (small) member 2): implicated via orthology, IEA based on l(2)efl (Dme)

Identifier: DOID:0080093
Synonyms: alpha-B crystallinopathy; cardioskeletal myopathy, desmin-related, with cataract; desmin-related myopathy, associated with mutation in the CRYAB gene; MFM2; myofibrillar myopathy 2; myofibrillar myopathy, alpha-B crystallin-related
Parent terms: is a cardiomyopathy; is a autosomal dominant disease; is a myofibrillar myopathy; is a cataract
